spliceosomal snRNP complex
Gallus gallus, Gene Ontology annotations

A small ribonucleoprotein complex involved in formation of the spliceosome.

Identifier: GO:0097525
Parent terms: is a small nuclear ribonucleoprotein complex
Child terms with annotated genes: U5 snRNP (13); U1 snRNP (14); U2 snRNP (18); U4 snRNP (8); U6 snRNP (4); U6atac snRNP (1); U11/U12 snRNP (15); U4/U6 snRNP (3); spliceosomal tri-snRNP complex (25)
Aspect: cellular component
Evidence codes: IEA electronic annotation

Genes annotated directly (3):
- SNRPD2 (small nuclear ribonucleoprotein D2 polypeptide): part of, IEA
- PRPF4 (pre-mRNA processing factor 4): part of, IEA
- SNRPB2 (small nuclear ribonucleoprotein polypeptide B2): part of, IEA

Further genes annotated to more specific terms (51):
A0A8V0XAG1, A0A8V0YUS2, AAR2, CFAP410, EFTUD2, FAM179B, HTATSF1, LOC112530002, LOC121108097, LSM3, LSM4, LSM5, LSM6, LSM8, LUC7L, LUC7L2, LUC7L3, PDCD7, PHF5A, PPIH, PRPF3, PRPF40A, PRPF6, RAB33A, RNPC3,
SART3, SF3A1, SF3A2, SF3B1, SF3B3, SF3B4, SF3B5, SF3B6, SNRNP200, SNRNP35, SNRNP40, SNRNP48, SNRPA1, SNRPC, SNRPD3, SNRPE, SNRPF, SNRPGP15, SNRPN, TSSC4, TXNL4A, U2SURP, USP39, ZMAT2, ZMAT5,
ZRSR2
